GO term: growth factor receptor binding
Species: Mus musculus
Database: Gene Ontology annotations
Description: Binding to a growth factor receptor.
Identifier: GO:0070851
Parent terms: is a signaling receptor binding
Child terms with annotated genes: fibroblast growth factor receptor binding (27); granulocyte macrophage colony-stimulating factor receptor binding (1); granulocyte colony-stimulating factor receptor binding (2); interleukin-2 receptor binding (5); interleukin-3 receptor binding (2); interleukin-4 receptor binding (3); interleukin-5 receptor binding (2); interleukin-6 receptor binding (7); interleukin-7 receptor binding (2); interleukin-9 receptor binding (1); interleukin-10 receptor binding (1); interleukin-11 receptor binding (1); interleukin-12 receptor binding (5); interleukin-1 receptor binding (16); epidermal growth factor receptor binding (40); platelet-derived growth factor receptor binding (14); hepatocyte growth factor receptor binding (2); vascular endothelial growth factor receptor binding (16); glial cell-derived neurotrophic factor receptor binding (4)
Aspect: molecular function
Evidence codes: IEA electronic annotation; ISO sequence orthology

Genes annotated directly (2):
- App (amyloid beta precursor protein): enables, ISO
- Gh (growth hormone): enables, ISO

Genes annotated directly: enables, IEA; ISO (4):
- Fyn (Fyn proto-oncogene, Src family tyrosine kinase)
- Ncstn (nicastrin)
- Nherf1 (NHERF family PDZ scaffold protein 1)
- Psen1 (presenilin 1)

Further genes annotated to more specific terms (149):
- Plscr2 (phospholipid scramblase 2)
- Fgf20 (fibroblast growth factor 20)
- Fgf7 (fibroblast growth factor 7)
- Tslp (thymic stromal lymphopoietin)
- Il5 (interleukin 5)
- Glmn (glomulin, FKBP associated protein)
- Grb2 (growth factor receptor bound protein 2)
- Btc (betacellulin, epidermal growth factor family member)
- Artn (artemin)
- Efemp1 (epidermal growth factor-containing fibulin-like extracellular matrix protein 1)
- Csf3 (colony stimulating factor 3 (granulocyte))
- Ms4a1 (membrane-spanning 4-domains, subfamily A, member 1)
- Itgb3 (integrin beta 3)
- Grin2b (glutamate receptor, ionotropic, NMDA2B (epsilon 2))
- Fgf23 (fibroblast growth factor 23)
- Jak2 (Janus kinase 2)
- Fgf10 (fibroblast growth factor 10)
- Fgf17 (fibroblast growth factor 17)
- Gata3 (GATA binding protein 3)
- Esm1 (endothelial cell-specific molecule 1)
- Fgf8 (fibroblast growth factor 8)
- Tlr9 (toll-like receptor 9)
- Fgf18 (fibroblast growth factor 18)
- Dab2ip (disabled 2 interacting protein)
- Angpt4 (angiopoietin 4)
- Vegfa (vascular endothelial growth factor A)
- Fgf21 (fibroblast growth factor 21)
- Nptn (neuroplastin)
- Rnf41 (ring finger protein 41)
- Ceacam1 (CEA cell adhesion molecule 1)
- Il10 (interleukin 10)
- Snx1 (sorting nexin 1)
- Arf4 (ARF GTPase 4)
- Rasa1 (RAS p21 protein activator 1)
- Pik3r1 (phosphoinositide-3-kinase regulatory subunit 1)
- Il6st (interleukin 6 signal transducer)
- Il12a (interleukin 12a)
- Cblc (Cbl proto-oncogene c)
- Ptprj (protein tyrosine phosphatase receptor type J)
- Vegfd (vascular endothelial growth factor D)
- Agr2 (anterior gradient 2)
- Klb (klotho beta)
- Pibf1 (progesterone immunomodulatory binding factor 1)
- Cntf (ciliary neurotrophic factor)
- Pigr (polymeric immunoglobulin receptor)
- Areg (amphiregulin)
- Plscr1 (phospholipid scramblase 1)
- Il1f10 (interleukin 1 family, member 10)
- Ccdc88a (coiled coil domain containing 88A)
- Il3 (interleukin 3)
- Fgf9 (fibroblast growth factor 9)
- Myd88 (myeloid differentiation primary response gene 88)
- Lingo1 (leucine rich repeat and Ig domain containing 1)
- Pycard (PYD and CARD domain containing)
- Pdgfra (platelet derived growth factor receptor, alpha polypeptide)
- Il1rap (interleukin 1 receptor accessory protein)
- Pdgfa (platelet derived growth factor, alpha)
- Fgf4 (fibroblast growth factor 4)
- Vegfb (vascular endothelial growth factor B)
- Flrt2 (fibronectin leucine rich transmembrane protein 2)
- Fgf1 (fibroblast growth factor 1)
- Hbegf (heparin-binding EGF-like growth factor)
- Nrtn (neurturin)
- Timm50 (translocase of inner mitochondrial membrane 50)
- Adam17 (a disintegrin and metallopeptidase domain 17)
- Fgf15 (fibroblast growth factor 15)
- Il12b (interleukin 12b)
- Il6 (interleukin 6)
- Tnk2 (tyrosine kinase, non-receptor, 2)
- Snx4 (sorting nexin 4)
- Il1b (interleukin 1 beta)
- Il7 (interleukin 7)
- Plscr1l1 (phospholipid scramblase 1 like 1)
- Sdcbp (syndecan binding protein)
- Lyn (Lyn proto-oncogene, Src family tyrosine kinase)
- Tgfa (transforming growth factor alpha)
- Flrt3 (fibronectin leucine rich transmembrane protein 3)
- Tollip (toll interacting protein)
- Il36rn (interleukin 36 receptor antagonist)
- Pdgfb (platelet derived growth factor subunit B)
- Fer (FER tyrosine kinase)
- Pten (phosphatase and tensin homolog)
- Ticam2 (TIR domain containing adaptor molecule 2)
- Vav2 (vav guanine nucleotide exchange factor 2)
- Il1a (interleukin 1 alpha)
- Fgf2 (fibroblast growth factor 2)
- Il6ra (interleukin 6 receptor, alpha)
- Cdh5 (cadherin 5)
- Kl (klotho)
- Tlr5 (toll-like receptor 5)
- Il1r1 (interleukin 1 receptor, type I)
- Fgf3 (fibroblast growth factor 3)
- Pspn (persephin)
- Snx2 (sorting nexin 2)
- Il11 (interleukin 11)
- Pdgfd (platelet-derived growth factor, D polypeptide)
- Frs3 (fibroblast growth factor receptor substrate 3)
- Cd300lf (CD300 molecule like family member F)
- Irak1 (interleukin-1 receptor-associated kinase 1)
- Il2 (interleukin 2)
- Socs5 (suppressor of cytokine signaling 5)
- Ern1 (endoplasmic reticulum to nucleus signalling 1)
- Irak4 (interleukin-1 receptor-associated kinase 4)
- Cnot9 (CCR4-NOT transcription complex, subunit 9)
- Sla (src-like adaptor)
- Angpt2 (angiopoietin 2)
- Vegfc (vascular endothelial growth factor C)
- Nrg2 (neuregulin 2)
- Il1rn (interleukin 1 receptor antagonist)
- Itga5 (integrin alpha 5 (fibronectin receptor alpha))
- Trip6 (thyroid hormone receptor interactor 6)
- Il12rb1 (interleukin 12 receptor, beta 1)
- Fgf22 (fibroblast growth factor 22)
- Frs2 (fibroblast growth factor receptor substrate 2)
- Ecm1 (extracellular matrix protein 1)
- Yes1 (YES proto-oncogene 1, Src family tyrosine kinase)
- Grem1 (gremlin 1, DAN family BMP antagonist)
- Csf2 (colony stimulating factor 2 (granulocyte-macrophage))
- Egf (epidermal growth factor)
- Shc1 (src homology 2 domain-containing transforming protein C1)
- Pdcl3 (phosducin-like 3)
- Rnf126 (ring finger protein 126)
- Cadm4 (cell adhesion molecule 4)
- Gdnf (glial cell line derived neurotrophic factor)
- Sack1b (scaffolding CK1 anchoring protein B)
- Epgn (epithelial mitogen)
- Pdgfc (platelet-derived growth factor, C polypeptide)
- Cd2ap (CD2-associated protein)
- Sos1 (SOS Ras/Rac guanine nucleotide exchange factor 1)
- Cd44 (CD44 antigen)
- Fgf5 (fibroblast growth factor 5)
- Flrt1 (fibronectin leucine rich transmembrane protein 1)
- Il36a (interleukin 36A)
- Erap1 (endoplasmic reticulum aminopeptidase 1)
- Fgf16 (fibroblast growth factor 16)
- Pgf (placental growth factor)
- Atxn2 (ataxin 2)
- Il23r (interleukin 23 receptor)
- Grap (GRB2-related adaptor protein)
- Vav3 (vav guanine nucleotide exchange factor 3)
- Il4 (interleukin 4)
- Fgf6 (fibroblast growth factor 6)
- Il21 (interleukin 21)
- Pdgfrb (platelet derived growth factor receptor, beta polypeptide)
- Erbb4 (erb-b2 receptor tyrosine kinase 4)
- Nrxn1 (neurexin I)
- Angpt1 (angiopoietin 1)
- Ereg (epiregulin)
- Il9 (interleukin 9)
